GO term: zygote elongation
Species: Arabidopsis thaliana
Database: Gene Ontology annotations
Description: The process in which the zygote irreversibly increases in size in one dimension after fertilization. An example of such a process is found in Arabidopsis thaliana.
Identifier: GO:0080159
Parent terms: is a unidimensional cell growth; is a embryonic morphogenesis
Aspect: biological process
Evidence codes: IMP mutant phenotype

Genes annotated directly (2):
- AT2G33160 (glycoside hydrolase family 28 protein / polygalacturonase (pectinase) family protein): acts upstream of or within, IMP PMID:23709666
- SSP (kinase with tetratricopeptide repeat domain-containing protein): acts upstream of or within, IMP PMID:19286558
